microRNA set: KANSL1L
Species: Homo sapiens
Database: miEAA, NPInter mature

microRNAs (43):
hsa-miR-18a-3p, hsa-miR-665, hsa-miR-454-3p, hsa-miR-152-3p, hsa-miR-6866-3p, hsa-miR-4429, hsa-miR-33a-3p, hsa-miR-4295, hsa-miR-374a-3p, hsa-miR-532-3p, hsa-miR-320d, hsa-miR-130b-3p, hsa-miR-361-3p, hsa-miR-30e-3p, hsa-miR-376c-3p, hsa-miR-223-3p, hsa-miR-204-3p, hsa-miR-7153-5p, hsa-miR-6504-3p, hsa-miR-5688, hsa-miR-374b-3p, hsa-miR-301a-3p, hsa-miR-216a-3p, hsa-miR-193b-3p, hsa-miR-30d-3p,
hsa-miR-130a-3p, hsa-miR-30b-3p, hsa-miR-301b-3p, hsa-miR-142-3p, hsa-miR-200b-5p, hsa-miR-495-3p, hsa-miR-520f-3p, hsa-miR-4735-5p, hsa-miR-211-3p, hsa-miR-18b-5p, hsa-miR-149-3p, hsa-miR-320c, hsa-miR-3666, hsa-miR-320b, hsa-miR-33b-3p, hsa-miR-7-2-3p, hsa-miR-3064-3p, hsa-miR-338-3p
